Disease: vaccinia
Species: Homo sapiens
Database: Rat Genome Database disease ontology annotations
Description: A viral infectious disease that results in infection, located in skin, has material basis in Vaccinia virus (Orthopoxvirus vaccinia), which is used as a live vaccine against smallpox. The virus is transmitted by contact with the vaccination site before it has healed, or transmitted by fomites that have been contaminated with live virus from the vaccination site. The infection has symptom rash, has symptom fever, and has symptom body aches.
Identifier: DOID:3298
Synonyms: vaccinia infection; vaccinia infections; vaccinias; vaccinia virus infection; vaccinia virus infections
Parent terms: is a milker's nodule
Evidence codes: ISO sequence orthology

Genes annotated directly (6):
- EIF2AK2 (eukaryotic translation initiation factor 2 alpha kinase 2): severity, ISO PMID:11967338 | susceptibility, ISO PMID:20943971
- FOXP3 (forkhead box P3): ISO PMID:20548030
- MAVS (mitochondrial antiviral signaling protein): treatment, ISO PMID:26849062
- RIPK3 (receptor interacting serine/threonine kinase 3): exacerbates, ISO PMID:19524513
- RNASEL (ribonuclease L): severity, ISO PMID:11967338 | susceptibility, ISO PMID:20943971
- WAS (WASP actin nucleation promoting factor): severity, ISO PMID:15681416
